Organism: Drosophila melanogaster
Source: Gene Ontology annotations
Aspect: biological process
Evidence codes: IBA biological aspect of ancestor; IDA direct assay; IGI genetic interaction; IMP mutant phenotype; NAS non-traceable author statement

Genes annotated directly (15):
- aph-1 (anterior pharynx defective 1): involved in, NAS PMID:10206646; IBA
- car (carnation): involved in, IMP PMID:19000840
- cm (carmine): involved in, IMP PMID:19000840
- dor (deep orange): involved in, IMP PMID:19000840
- dx (deltex): involved in, IMP PMID:19000840
- g (garnet): involved in, IMP PMID:19000840
- hbs (hibris): involved in, IMP PMID:22814602
- kuz (kuzbanian): involved in, IMP PMID:11799064; IDA PMID:9244301
- lt (light): involved in, IMP PMID:19000840
- Nct (Nicastrin): involved in, NAS PMID:10206646; IGI with N PMID:11781576; IMP PMID:11781576; IMP PMID:11782315; 2 more
- pen-2 (presenilin enhancer): involved in, NAS PMID:10206646; IBA
- Psn (Presenilin): involved in, NAS PMID:10206646; IMP PMID:10491396; IMP PMID:11782315; IMP PMID:11782316
- Rab5 (Rab5): involved in, IMP PMID:19000840
- rb (ruby): involved in, IMP PMID:19000840
- Tace (tace): involved in, IMP PMID:11799064

Complexes and other annotated entities (1):
- Gamma-secretase complex: involved in, NAS PMID:10206646

GO term: Notch receptor processing
The series of successive proteolytic cleavages of the Notch protein, which result in an active form of the receptor.
Identifier: GO:0007220
Synonyms: N receptor processing
Parent terms: is a protein metabolic process
Child terms with annotated genes: Notch receptor processing, ligand-dependent (4)
